FGF18 (Homo sapiens): relations recorded in curated interaction databases

FGF18 interacts with CYP4A11 (BioGRID) [PMID 10660572]; CYP4F2 (BioGRID) [PMID 10660572]; FGFR1 (HPRD) [PMID 10751172]; FGFR2 (HPRD) [PMID 10751172]; FGFR3 (HPRD) [PMID 10751172]; FGFR4 (HPRD) [PMID 10751172]; LYAR (IntAct/BioGRID) [PMID 21988832]; PTX3 (BioGRID) [PMID 25912421].